Organism: Drosophila melanogaster
Source: FlyEnrichr library GO Biological Process 2018
Set type: genes annotated to a Gene Ontology biological process

Genes (11):
- dop (drop out)
- CG8407 (uncharacterized protein)
- Sdic3 (Sperm-specific dynein intermediate chain 3)
- CG13074 (uncharacterized protein)
- Cdlc2 (Cytoplasmic dynein light chain 2)
- sw (short wing)
- SdicC (Sperm-specific dynein intermediate chain C)
- Sdic1 (Sperm-specific dynein intermediate chain 1)
- Sdic4 (Sperm-specific dynein intermediate chain 4)
- Sdic2 (Sperm-specific dynein intermediate chain 2)
- ctp (cut up)

Gene set: positive regulation of microtubule motor activity (GO:2000576)
